negative regulation of response to oxidative stress (GO:1902883)
Homo sapiens, miEAA, GO Annotations indirect mature

microRNAs (23):
hsa-miR-128-3p hsa-miR-642a-5p hsa-miR-6511b-3p hsa-miR-4287 hsa-miR-4446-5p hsa-miR-6791-3p hsa-miR-203a-3p hsa-miR-510-3p hsa-miR-204-5p hsa-miR-4667-3p hsa-miR-331-3p hsa-miR-4755-5p hsa-miR-1470 hsa-miR-6829-3p hsa-miR-6505-5p hsa-miR-6511a-3p hsa-miR-4650-5p hsa-miR-197-3p hsa-miR-6832-3p hsa-miR-140-3p hsa-miR-211-5p hsa-miR-5006-3p hsa-miR-4685-3p
